GO term: positive regulation of apical constriction involved in ventral furrow formation
Species: Drosophila melanogaster
Database: Gene Ontology annotations
Description: Any process that activates or increases the frequency, rate or extent of apical constriction involved in ventral furrow formation.
Identifier: GO:0110074
Parent terms: is a regulation of apical constriction involved in ventral furrow formation; is a positive regulation of actin filament-based movement
Regulates: positively regulates apical constriction involved in ventral furrow formation
Aspect: biological process
Evidence codes: IMP mutant phenotype

Genes annotated directly (2):
- tsl (torso-like): involved in, IMP PMID:28495958
- Rab35 (Rab35): involved in, IMP PMID:28883443
